Organism: Homo sapiens
Source: Enrichr library Rare Diseases AutoRIF ARCHS4 Predictions
Set type: genes associated with a disease
Resource: https://amp.pharm.mssm.edu/geneshot/

Genes (200):
PDXK INPPL1 LASP1 GAK PLXNB2 TAOK2 TBC1D2B GRN PCYT2 PC TLN1 SEPTIN9 PPP6R1 NOMO1 FBXW5 CD81 H6PD HDLBP PRKACA MINK1 INTS1 MGAT4B SMG5 CERS2 CEP170B
TJP2 NFE2L1 TMEM63B RAB1B LAMP1 SEC16A TOM1L2 TBC1D9B DLST CTDSP1 CANT1 SH3GLB2 INF2 NUMA1 ZC3H7B UMOD MOGS PCNX3 SLC12A4 ZDHHC5 ANXA11 KHNYN LRP5 ARFGAP1 SLC39A7
RRBP1 PLXND1 FBRS ILRUN MYO1C USF2 GSN SLC12A7 FURIN AKT1 STK40 ABCD1 CNOT12 MAOB CORO1B MAP3K11 CHMP4B UPF1 IL13RA1 NAGLU ACADVL NOMO2 WBP2 LDHD MXD4
DNM2 ERGIC1 ATXN7L3 SEC61A1 REXO1 TPCN1 GAS2L1 SLC66A2 RAB5B PTPA TNS2 SDF4 GAA NOP9 NCOR2 OGFR SQSTM1 TMEM259 PTPN23 PIEZO1 SUPT6H APH1A BOK TMT1A ANAPC2
PGAP6 CLUH WDR81 PPP6R2 ADIPOR2 CAPNS1 SELENOP MAPKAPK2 SLC34A1 CLCN7 CDC42BPB SCAF1 POR P4HB ALDH4A1 CLPTM1 TFE3 KIF1C SLC4A2 KIAA2013 TGOLN2 CAPN1 SH3BP5L ATP1A1 ARHGEF10L
EPS8L2 OGDH PACSIN2 ALDH2 MVP PPP1R12C ADAM15 GNB2 ATN1 BLTP2 NUCB1 NDST1 LAMB2 ZNF865 WDTC1 PCK1 FLII DAB2IP DGCR2 MFN2 RAB5C PNPLA6 TNS3 TMBIM1 TRIM8
GPT RAB35 AP1B1 CENPB CIC ZSWIM8 CTSA USP19 GRAMD4 RXRA SURF4 PNPLA2 SBNO2 TMEM127 ANO6 TOM1 ERF PLEKHM2 EPAS1 CDH16 CAMTA2 ISY1-RAB43 BAG6 RAPGEF1 FAM120A
CTSD RETSAT SLC9A1 ATRN EGF AGPAT3 ACTN4 CRAT ESRRA DNAJC5 PPARD SLC38A10 MGAT1 NHERF2 EPHX1 ARHGEF11 MAN2C1 RUSF1 PHRF1 C4A GRINA LRP1 SBF1 LRP10 NEURL4

Set: Nephrogenic diabetes insipidus
